Organism: Danio rerio
Source: Gene Ontology annotations
Aspect: molecular function
Evidence codes: IEA electronic annotation; ISS sequence or structural similarity

Genes annotated directly (1):
- extl3 (exostosin like glycosyltransferase 3): enables, IEA; ISS PMID:15603738

GO term: glucuronyl-galactosyl-proteoglycan 4-alpha-N-acetylglucosaminyltransferase activity
Catalysis of the reaction: 3-O-(beta-D-GlcA-(1->3)-beta-D-Gal-(1->3)-beta-D-Gal-(1->4)-beta-D-Xyl)-L-seryl-[protein] + UDP-N-acetyl-alpha-D-glucosamine = 3-O-(alpha-D-GlcNAc-(1->4)-beta-D-GlcA-(1->3)-beta-D-Gal-(1->3)-beta-D-Gal-(1->4)-beta-D-Xyl)-L-seryl-[protein] + H+ + UDP.
Identifier: GO:0001888
Parent terms: is a acetylglucosaminyltransferase activity
